# acrosomal vesicle exocytosis (GO:0060478)

Organism: Mus musculus
Source: miEAA, GO Annotations indirect mature

microRNAs (7):
- mmu-miR-466i-5p
- mmu-miR-466d-5p
- mmu-miR-466l-5p
- mmu-miR-149-5p
- mmu-miR-466k
- mmu-miR-466n-5p
- mmu-miR-7b-5p
